Organism: Homo sapiens
Source: Harmonizome dataset DISEASES Text-mining Gene-Disease Association Evidence Scores
Set type: disease
Association: gene-disease associations from automated text-mining of biomedical literature
Measurement: association by text-mining

Genes (114):
- ERCC6 (ERCC excision repair 6, chromatin remodeling factor)
- CDC73 (cell division cycle 73)
- KDM7A (lysine demethylase 7A)
- USP6 (ubiquitin specific peptidase 6)
- GNAS (GNAS complex locus)
- ZNF133 (zinc finger protein 133)
- ODAM (odontogenic, ameloblast associated)
- ZNRF3 (zinc and ring finger 3)
- KREMEN1 (kringle containing transmembrane protein 1)
- TUBA1C (tubulin alpha 1c)
- CALD1 (caldesmon 1)
- TUBB2A (tubulin beta 2A class IIa)
- TUBB (tubulin beta class I)
- SPARC (secreted protein acidic and cysteine rich)
- ATP5F1B (ATP synthase F1 subunit beta)
- ALPG (alkaline phosphatase, germ cell)
- ALPP (alkaline phosphatase, placental)
- ALPL (alkaline phosphatase, biomineralization associated)
- ADCY1 (adenylate cyclase 1)
- LEMD3 (LEM domain containing 3)
- YWHAZ (tyrosine 3-monooxygenase/tryptophan 5-monooxygenase activation protein zeta)
- HMMR (hyaluronan mediated motility receptor)
- S100A1 (S100 calcium binding protein A1)
- TMTC1 (transmembrane O-mannosyltransferase targeting cadherins 1)
- ULK1 (unc-51 like autophagy activating kinase 1)
- BGLAP (bone gamma-carboxyglutamate protein)
- CYS1 (cystin 1)
- PPP1CC (protein phosphatase 1 catalytic subunit gamma)
- CDH11 (cadherin 11)
- THEM4 (thioesterase superfamily member 4)
- S100A2 (S100 calcium binding protein A2)
- NHERF1 (NHERF family PDZ scaffold protein 1)
- SERPINA2 (serpin family A member 2 (gene/pseudogene))
- GFER (growth factor, augmenter of liver regeneration)
- PPP1CA (protein phosphatase 1 catalytic subunit alpha)
- RUNX2 (RUNX family transcription factor 2)
- JAG2 (jagged canonical Notch ligand 2)
- APOF (apolipoprotein F)
- PPP2CA (protein phosphatase 2 catalytic subunit alpha)
- WWOX (WW domain containing oxidoreductase)
- SP7 (Sp7 transcription factor)
- CD2 (CD2 molecule)
- S100A6 (S100 calcium binding protein A6)
- MAP1LC3B (microtubule associated protein 1 light chain 3 beta)
- PTGS2 (prostaglandin-endoperoxide synthase 2)
- PLA2G4A (phospholipase A2 group IVA)
- IBSP (integrin binding sialoprotein)
- PTH (parathyroid hormone)
- MN1 (MN1 proto-oncogene, transcriptional regulator)
- ERN1 (endoplasmic reticulum to nucleus signaling 1)
- AXIN1 (axin 1)
- TP63 (tumor protein p63)
- PCNA (proliferating cell nuclear antigen)
- GNA15 (G protein subunit alpha 15)
- ATIC (5-aminoimidazole-4-carboxamide ribonucleotide formyltransferase/IMP cyclohydrolase)
- PGRMC1 (progesterone receptor membrane component 1)
- HBA2 (hemoglobin subunit alpha 2)
- HSPA8 (heat shock protein family A (Hsp70) member 8)
- GNA11 (G protein subunit alpha 11)
- TES (testin LIM domain protein)
- CD34 (CD34 molecule)
- TP53 (tumor protein p53)
- SMUG1 (single-strand-selective monofunctional uracil-DNA glycosylase 1)
- S100A4 (S100 calcium binding protein A4)
- SPP1 (secreted phosphoprotein 1)
- ARSH (arylsulfatase family member H)
- SDC1 (syndecan 1)
- CLDN1 (claudin 1)
- JAG1 (jagged canonical Notch ligand 1)
- CLDN7 (claudin 7)
- SOX9 (SRY-box transcription factor 9)
- EZR (ezrin)
- VIM (vimentin)
- ATXN3 (ataxin 3)
- NOTCH1 (notch receptor 1)
- CTSK (cathepsin K)
- ERBB4 (erb-b2 receptor tyrosine kinase 4)
- DDIT3 (DNA damage inducible transcript 3)
- S100A9 (S100 calcium binding protein A9)
- ENO2 (enolase 2)
- APBA3 (amyloid beta precursor protein binding family A member 3)
- MAPK14 (mitogen-activated protein kinase 14)
- SYP (synaptophysin)
- MELTF (melanotransferrin)
- MARCHF7 (membrane associated ring-CH-type finger 7)
- MNT (MAX network transcriptional repressor)
- KITLG (KIT ligand)
- B3GAT1 (beta-1,3-glucuronyltransferase 1)
- AMELY (amelogenin Y-linked)
- AMELX (amelogenin X-linked)
- AFP (alpha fetoprotein)
- EDN3 (endothelin 3)
- CD99 (CD99 molecule (Xg blood group))
- CHGA (chromogranin A)
- AGO2 (argonaute RISC catalytic component 2)
- MYOG (myogenin)
- HBA1 (hemoglobin subunit alpha 1)
- DBH (dopamine beta-hydroxylase)
- F3 (coagulation factor III, tissue factor)
- F2 (coagulation factor II, thrombin)
- GFAP (glial fibrillary acidic protein)
- DNM2 (dynamin 2)
- THBS1 (thrombospondin 1)
- SMAD3 (SMAD family member 3)
- S100B (S100 calcium binding protein B)
- CTNNB1 (catenin beta 1)
- MYCN (MYCN proto-oncogene, bHLH transcription factor)
- NOTCH3 (notch receptor 3)
- PTGS1 (prostaglandin-endoperoxide synthase 1)
- CDH2 (cadherin 2)
- NOTCH4 (notch receptor 4)
- SMAD2 (SMAD family member 2)
- MDM2 (MDM2 proto-oncogene)
- KRT7 (keratin 7)

Set: bone benign neoplasm
A connective tissue benign neoplasm that is located_in bone. (Human Disease Ontology, DOID_0060094)
